Organism: Homo sapiens
Source: Probes & Drugs

Targets (5):
- ALDH1A1 (aldehyde dehydrogenase 1 family member A1): biochemical pActivity 4.45
- GAA (alpha glucosidase): biochemical pActivity 4.3
- HTT (huntingtin): biochemical pActivity 5.9
- IMPA1 (inositol monophosphatase 1): biochemical pActivity 4.55
- SMN1 (survival of motor neuron 1, telomeric): biochemical pActivity 6.05

Compound: PD229467
